# Adipose-L2-hMast

Organism: Homo sapiens
Source: Enrichr library Azimuth 2023
Set type: marker genes of a cell type
Resource: https://azimuth.hubmapconsortium.org/

Genes (9):
SLC24A3, KIT, HDC, NTM, MS4A2, HPGD, CPA3, IL18R1, TPSAB1
